NPAS3 (neuronal PAS domain protein 3)
Homo sapiens, ChEA3 tissue library, cervix

Content: genes co-expressed with the factor in samples of this tissue

Co-expressed genes (300):
RAB39A, RP11-349N19.2, SLC35G5, UNGP1, RSPH10B2, IPO8P1, RP11-451G4.2, RP11-154D6.2, NEUROD1, NOVA2, ZSCAN4, NKX3-1, ATP8A2, RP11-483G21.3, KLK7, RP11-266L9.1, ME2, CNKSR2, NIFKP4, RP5-928E24.4, DPF3, ZNF284, USP27X, SLC41A2, RP4-569D19.5,
CELF4, SHOX, AC000367.1, PCYT1B, ENPP1, HEPACAM, ZNF280B, TRPM8, CACNA1D, CPEB1, FBXL17, KLHDC1, ZNF688, BTBD7P1, SHANK1, MS4A10, CACNA1E, RP5-994D16.11, GCM1, ZNF333, FKBP9P1, RND2, RP11-354K4.1, ZNF286B, PCDHGB6,
PPARA, RP11-350G24.2, PSG2, CD3G, DPP6, LYPD4, ADAM5, KLF15, PODNL1, RNF122, RHD, KCNMB4, LIN52, AC013470.6, RAB12, SERAC1, RBM43, DAW1, RSRC1, PCDHGA10, AC002310.17, RPS3AP46, ARHGAP44, LANCL3, AICDA,
ABC7-42418200C9.1, SIX3, PTGIR, ICA1L, TPI1P1, MYO3B, ZNF414, STK31, CTNNA2, CNR2, HTATSF1P1, ITPRIPL1, PPIL6, SLC25A48, RPL7P9, PCDH9, SCRG1, SLC26A4, NOVA1, HS3ST3B1, RP11-177B4.1, ZNF385D, ZNF570, RP11-38O23.4, VRK3,
LRRC4C, RND1, GPM6B, TSPOAP1, PDE11A, ANKS4B, LLNLF-187D8.1, SAMD3, DPPA4, FAM124A, COMP, FAM234B, AC008686.1, GDF5, TLCD2, RSPH10B, TBR1, FGF8, SARDH, CRPPA, HMGN1P14, PPIAL4G, C9orf78, GPR35, RP11-788M5.3,
IRX2, GPLD1, PIGX, CT45A8, CELF5, HABP2, BCLAF1P2, DNAJB5P1, CRB1, MYADML, CT45A9, NTNG2, RP11-638L3.4, AC083899.1, RNF5P1, OR2A2, RPS2P45, ZNF683, KLHL33, KRT18P36, FOXJ1, ATP5MC2P4, GLDN, HMGN1P16, SYT14,
HMGB3P24, ELAVL3, RP1-203P18.1, AC004386.4, FOXP2, CBX3P9, GAPDHP68, CDKL1, RPSAP6, AC091493.1, PAK5, MOGAT3, TRIM67, RP11-820K3.2, SPATA4, ASPRV1, RP11-325O24.5, CTD-2062F14.2, F8A2, USF1, GRIA4, GNG3, PDILT, SLC3A1, RP11-475E11.9,
RP11-1021N1.1, MIR9-1HG, PRR15L, RAD54L2, STRIP2, STAG2, ADRB1, MORN3, ZNF483, BTN3A2, KIN, AC005086.2, DCLRE1C, CDH7, CACNA1A, AMER3, RDH5, MTX1LP, GNRHR2P1, FAM76A, KLLN, DLX6, TMEM217, LMO3, CEBPZOS,
BROX, OPRK1, OR8B7P, BCL10, ASGR1, DOK2, RP1-34L19.1, TCEANC, SLC29A4, AFMID, ZNF66, PDE6B, RBFOX3, LRRC74B, SRGAP2B, TRIM38, OR51E2, MDGA2, RIPPLY3, GLRA1, IFT81, UBTFL11, GNPTAB, RPL7AP66, CTD-3105H18.18,
MED15P9, PARD6B, ZCWPW1, EMCN, MARVELD3, NANOG, SLC60A2P1, ADAMTS18, EMX2, GSDMA, ITGAD, MS4A4E, ZNF792, SCUBE1, SLC35F1, CNDP1, TMEM239, RP11-93O17.2, MMACHC, ABC13-48559800H2.1, CDC20B, CSF2RA, CEP41, AC010886.2, ZSWIM1,
KLK2, IL1RAPL1, SLITRK4, FGD5P1, CD33, POU2F3, AC074141.3, SLC15A1, MARVELD2, CCDC170, RP11-717K11.2, RP11-217O12.1, NUDT4B, NUDT4P2, BTBD9, GBP1P1, PAX5, MIXL1, MEMO1, NEK5, ANKRD13D, DOK1, FAM149A, FBXO48, KCNT1,
MSX1, CT55, LDAF1, SYCE1L, LRRC37A, GPR83, RP11-628J14.1, ZC2HC1C, PCDHB11, SHROOM1, TEDDM1, RBM20, ZSCAN2, SP110, U2AF1L4, PPM1N, AP1M1, GPALPP1, CTD-2521M24.13, MIGA1, SRL, BAG4, RP11-362F19.2, ICAM2, PRCP
